Organism: Homo sapiens
Source: miEAA, GO Annotations indirect mature

microRNAs (102):
- hsa-let-7b-5p
- hsa-miR-1207-3p
- hsa-miR-1236-3p
- hsa-miR-1266-3p
- hsa-miR-1285-3p
- hsa-miR-1292-3p
- hsa-miR-130a-3p
- hsa-miR-130b-3p
- hsa-miR-148a-3p
- hsa-miR-148b-3p
- hsa-miR-155-3p
- hsa-miR-15a-5p
- hsa-miR-16-5p
- hsa-miR-181a-2-3p
- hsa-miR-1827
- hsa-miR-186-5p
- hsa-miR-192-5p
- hsa-miR-193a-5p
- hsa-miR-196a-3p
- hsa-miR-197-3p
- hsa-miR-1972
- hsa-miR-19b-3p
- hsa-miR-212-3p
- hsa-miR-215-5p
- hsa-miR-2276-5p
- hsa-miR-26a-5p
- hsa-miR-301a-3p
- hsa-miR-301b-3p
- hsa-miR-302b-5p
- hsa-miR-302d-5p
- hsa-miR-3133
- hsa-miR-3156-3p
- hsa-miR-3187-5p
- hsa-miR-335-5p
- hsa-miR-338-3p
- hsa-miR-340-3p
- hsa-miR-3613-3p
- hsa-miR-365a-3p
- hsa-miR-3666
- hsa-miR-3685
- hsa-miR-371a-5p
- hsa-miR-371b-5p
- hsa-miR-372-5p
- hsa-miR-373-5p
- hsa-miR-384
- hsa-miR-3929
- hsa-miR-4252
- hsa-miR-4295
- hsa-miR-4301
- hsa-miR-4310
- hsa-miR-4445-3p
- hsa-miR-4478
- hsa-miR-454-3p
- hsa-miR-4637
- hsa-miR-4638-3p
- hsa-miR-4649-3p
- hsa-miR-4650-5p
- hsa-miR-4671-3p
- hsa-miR-4722-5p
- hsa-miR-4755-3p
- hsa-miR-4793-3p
- hsa-miR-485-5p
- hsa-miR-498-5p
- hsa-miR-5003-5p
- hsa-miR-5006-5p
- hsa-miR-500b-3p
- hsa-miR-508-5p
- hsa-miR-5189-5p
- hsa-miR-5197-3p
- hsa-miR-532-3p
- hsa-miR-548al
- hsa-miR-5571-3p
- hsa-miR-6080
- hsa-miR-612
- hsa-miR-616-5p
- hsa-miR-642a-5p
- hsa-miR-6512-3p
- hsa-miR-661
- hsa-miR-665
- hsa-miR-6720-5p
- hsa-miR-6777-3p
- hsa-miR-6808-5p
- hsa-miR-6827-3p
- hsa-miR-6849-3p
- hsa-miR-6860
- hsa-miR-6884-5p
- hsa-miR-6892-3p
- hsa-miR-6893-5p
- hsa-miR-7152-5p
- hsa-miR-7157-5p
- hsa-miR-7159-3p
- hsa-miR-7160-5p
- hsa-miR-766-3p
- hsa-miR-7703
- hsa-miR-7975
- hsa-miR-7977
- hsa-miR-8485
- hsa-miR-877-3p
- hsa-miR-891b
- hsa-miR-939-3p
- hsa-miR-940
- hsa-miR-95-5p

microRNA set: cardiac muscle cell fate commitment (GO:0060923)
